Transcription factor: POU1F1 (POU class 1 homeobox 1)
Species: Homo sapiens
Database: ChEA3 tissue library, cervix
Content: genes co-expressed with the factor in samples of this tissue

Co-expressed genes (300):
RP11-578F21.6, DUSP26, RP11-50I19.1, GS1-304P7.1, RP11-934B9.3, CST11, TFAP2D, RP11-440D17.6, OR7E154P, RP5-862K6.4, RPL31P40, RP11-322A17.1, DSEL, IQCJ, RP11-310E22.6, RP11-72M10.4, AC092159.1, RP11-40G16.1, COX6CP4, RP11-299A16.1, HAO1, PTCHD3, AC026369.1, RP11-485B17.10, NKX1-1,
HGF, CAPN6, ADAMTS1, ZIM2, TMEM100, AC018892.3, PF4V1, PCDHA7, RP5-1024G6.9, CCDC184, PENK, PWWP3B, IGFBP4, LTBP1, MANSC4, BTNL2, PRL, MAP3K5, SYNDIG1, FAM20A, ADAMTS5, RAB23, LGI2, RPSAP33, DIRAS3,
CXCL12, GPC6, BCL2L10, TGFB2, EBF3, MASP1, CRHR1, FGF7, ST6GALNAC5, GOPC, GSC, OR13C2, CLMP, RASSF8, TMEM196, PCDHA6, NAALADL1, OR2H1, NKAIN2, DLK1, TRPC4, OR10AG1, WT1, ARHGAP42P3, GPR88,
PRRX1, IL1R1, SMPDL3A, RP11-629P16.1, PDGFRA, DNAH8, IRS1, EDNRB, TBC1D3E, SLC40A1, RHOQ, CYBRD1, RP11-109G23.1, CCDC71L, SETD7, SALL1, C1S, UBE2D3P3, PAM, TP53TG3E, KIAA0232, STK25P1, DCBLD1, ABCA8, GNG8,
MAP1A, C8orf48, SOBP, RP4-592A1.4, USP46, ADD3, TWIST1, PLAAT5, RAMP1, RP11-416L21.2, ARHGAP28, CD248, ANPEP, COL1A2, ACVR1C, OR2L8, OLFML2B, PLPP4, MAP6, RP11-346E8.1, VAT1L, WNT2, FAM90A6P, WNT16, S1PR1,
XPNPEP2, ANGPTL2, RPS7P2, AC009237.10, C1R, PCDHA3, LRRC66, TRPC3, NTAN1P3, PCDHB3, GALNT15, GAS1, KERA, SNAP91, COL24A1, PCDHGA3, PCDHB4, CNTN4, SLC26A10P, WIPI1, ZNF454, RPL30P3, GDF11, TPST1, SERPINF1,
RP13-140E4.1, DCN, RP11-478C6.1, FAM131B, FRMPD4, GAS2, ZEB1, NFATC4, RP11-561C5.7, TCEAL2, ZMAT4, SCPEP1, MDFIC, SCOCP1, CPXM1, SLC2A10, BNIP3P22, MAN1A1, HSPB6, PRKAR1A, C11orf87, RP11-703I16.3, ATP5PBP5, MAGED4B, H2BW2,
PCDHB7, SST, LAMA4, NIPAL2, LRRN1, OR7E39P, EPYC, RP11-517P14.7, COLEC12, RP11-1180F24.1, FBLN1, ZBTB38, HOXD13, RBMXP4, ANTXR1, MEDAG, SEMA3C, LCE1C, PTPRN, ALB, FAM8A1, CLIP3, ABCA6, DIRC1, TMEM64,
MMP2, ID4, PTGFR, CTC-490E21.12, FBN1, COL3A1, SDR42E1P1, MAGEH1, ENPP2, CEMIP, RET, HAPLN1, METTL24, ELMO2P1, EFEMP2, NDNF, HOXD12, LOC100421166, ZNF436, METTL21C, TRIM23, PNRC2P1, RP11-72I8.2, RBM24, LPAR1,
FSTL1, TMOD1, PAMR1, CTC-412M14.5, LRP1B, CNTNAP3P1, ZNF84, AXIN2, PCDHGB7, SERINC1, PURG, GPR161, LXN, NUDT19P3, RP11-137N23.1, ADGRA3, SP3, PTP4A1P4, RP11-392C20.1, CTSO, BEND6, CC2D2A, GTF2IP4, FMOD, SLC2A12,
HEPH, S1PR3, SH3PXD2B, TMSB15A, PCMTD1, ANGPTL5, RASL11B, CLEC2L, DEPP1, MARK2P11, CA12, OR7E15P, TCAF1, SLC46A2, MAPK10, CNRIP1, ZNF214, RPL36P2, PCDHGA4, USP9YP21, FBXO32, PCDHA2, CTSLP8, RP11-798K23.5, RP11-62H7.2,
RND3, KCNK2, SNX9, DIXDC1, TMX4, DOK5, PCDHA8, PTPN13, LIMS4, AC006326.3, ATP6V1G1P7, RP4-733B9.1, HFM1, RNF144A, ZDHHC2, FZD4, KCND2, SLC27A6, FAM114A1, SPHKAP, ADAM33, RP11-490D19.8, COL14A1, RPL36P19, PCDHGB4
